regulation of myelination
Homo sapiens, Harmonizome dataset GO Biological Process Annotations 2015

Any process that modulates the frequency, rate or extent of the formation of a myelin sheath around nerve axons. (Gene Ontology, GO_0031641)

Link: http://amigo.geneontology.org/amigo/term/GO:0031641
Set type: biological process

Genes (29):
- AKT1 (AKT serine/threonine kinase 1)
- CTNNB1 (catenin beta 1)
- DICER1 (dicer 1, ribonuclease III)
- DLG1 (discs large MAGUK scaffold protein 1)
- EIF2AK3 (eukaryotic translation initiation factor 2 alpha kinase 3)
- FIG4 (FIG4 phosphoinositide 5-phosphatase)
- HES5 (hes family bHLH transcription factor 5)
- HGF (hepatocyte growth factor)
- IFNG (interferon gamma)
- KIF14 (kinesin family member 14)
- KLK8 (kallikrein related peptidase 8)
- MTMR2 (myotubularin related protein 2)
- MTOR (mechanistic target of rapamycin kinase)
- MYRF (myelin regulatory factor)
- NCMAP (non-compact myelin associated protein)
- PARD3 (par-3 family cell polarity regulator)
- PTEN (phosphatase and tensin homolog)
- RARA (retinoic acid receptor alpha)
- RARB (retinoic acid receptor beta)
- RARG (retinoic acid receptor gamma)
- RNF10 (ring finger protein 10)
- RXRG (retinoid X receptor gamma)
- SIRT2 (sirtuin 2)
- TCF7L2 (transcription factor 7 like 2)
- TENM4 (teneurin transmembrane protein 4)
- TG (thyroglobulin)
- TNFRSF21 (TNF receptor superfamily member 21)
- WASF3 (WASP family member 3)
- ZPR1 (ZPR1 zinc finger)
